Organism: Bos taurus
Source: Gene Ontology annotations
Aspect: biological process
Evidence codes: IBA biological aspect of ancestor; IEA electronic annotation

Genes annotated directly (1):
- PGAP3 (post-GPI attachment to proteins phospholipase 3): involved in, IEA; IBA

Genes annotated directly: involved in, IEA (4):
GPAA1, PIGS, PIGT, PIGU

Further genes annotated to more specific terms (27):
- A0A3Q1MBJ2
- ARV1 (ARV1 homolog, fatty acid homeostasis modulator)
- CWH43 (cell wall biogenesis 43 C-terminal homolog)
- DPM1 (dolichyl-phosphate mannosyltransferase subunit 1, catalytic)
- DPM2 (dolichyl-phosphate mannosyltransferase subunit 2, regulatory)
- E1B8W6
- G1K1P6
- MPPE1 (metallophosphoesterase 1)
- PGAP2 (post-GPI attachment to proteins 2)
- PGAP4 (post-GPI attachment to proteins GalNAc transferase 4)
- PIGA
- PIGB
- PIGC
- PIGF
- PIGG
- PIGH
- PIGK
- PIGL
- PIGM
- PIGN
- PIGO
- PIGQ
- PIGV
- PIGW
- PIGX
- PIGY
- PIGZ

GO term: GPI anchored protein biosynthesis
Any process leading to the post-translational modification of a protein with a GPI anchor to achieve full functional capacity of the protein.
Identifier: GO:0180046
Parent terms: is a protein maturation
Child terms with annotated genes: GPI anchor biosynthetic process (30); attachment of GPI anchor to protein (5); GPI anchor remodelling (2)
